Organism: Mus musculus
Source: miEAA, miRPathDB GO Molecular function mature

microRNAs (1):
- mmu-miR-694

microRNA set: prostaglandin-D synthase activity
